Curated Gene Ontology annotations of one organism
Evidence codes: EXP inferred from experiment; IDA direct assay; ISS sequence or structural similarity

2-oxoglutarate synthase activity (molecular function, GO:0047553)
- P72579 (2-oxoacid:ferredoxin oxidoreductase subunit beta): enables, IDA PMID:8902625; enables, IDA PMID:12009405
- P72578 (2-oxoacid:ferredoxin oxidoreductase subunit alpha): enables, IDA PMID:8902625; enables, IDA PMID:12009405

4 iron, 4 sulfur cluster binding (molecular function, GO:0051539)
- P72579: enables, ISS

magnesium ion binding (molecular function, GO:0000287)
- P72579: enables, ISS

pyruvate synthase activity (molecular function, GO:0019164)
- P72579: enables, IDA PMID:8902625; enables, IDA PMID:12009405
- P72578: enables, IDA PMID:8902625; enables, IDA PMID:12009405

thiamine pyrophosphate binding (molecular function, GO:0030976)
- P72579: enables, ISS

cytoplasm (cellular component, GO:0005737)
- P72579: located in, EXP PMID:11683888; located in, EXP PMID:8902625
- P72578: located in, EXP PMID:8902625; located in, EXP PMID:11683888

Organism: Sulfolobus sp.
